# GO0031994 insulin like growth factor i binding

Organism: Mus musculus
Source: miEAA, miRWalk GO mature

microRNAs (17):
- mmu-miR-19b-3p
- mmu-miR-1a-3p
- mmu-miR-758-3p
- mmu-let-7b-5p
- mmu-miR-15a-5p
- mmu-miR-297a-5p
- mmu-miR-133a-3p
- mmu-miR-24-3p
- mmu-miR-136-5p
- mmu-miR-7b-5p
- mmu-miR-223-3p
- mmu-miR-149-5p
- mmu-miR-30e-5p
- mmu-miR-34b-5p
- mmu-miR-541-5p
- mmu-miR-324-3p
- mmu-miR-340-5p
